cardiac muscle tissue development
Homo sapiens, Gene Ontology annotations

The process whose specific outcome is the progression of cardiac muscle over time, from its formation to the mature structure.

Identifier: GO:0048738
Synonyms: heart muscle development
Parent terms: is a striated muscle tissue development; part of heart development
Child terms with annotated genes: cardiac conduction system development (34); atrioventricular node development (8); atrial cardiac muscle tissue development (19); ventricular cardiac muscle tissue development (47); cardiac muscle cell differentiation (70); cardiac muscle tissue morphogenesis (48); cardiac muscle tissue growth (20)
Aspect: biological process
Evidence codes: IBA biological aspect of ancestor; IEA electronic annotation; IMP mutant phenotype; ISS sequence or structural similarity

Genes annotated directly (8):
- BMP5 (bone morphogenetic protein 5): involved in, ISS; IEA
- BMP7 (bone morphogenetic protein 7): involved in, ISS; IEA
- CSRP3 (cysteine and glycine rich protein 3): involved in, ISS (occurs in cardiac muscle cell)
- FER1L6 (fer-1 like family member 6): involved in, ISS
- NDUFV2 (NADH:ubiquinone oxidoreductase core subunit V2): involved in, IMP PMID:12754703
- PRMT1 (protein arginine methyltransferase 1): involved in, ISS
- RBP4 (retinol binding protein 4): involved in, ISS; IEA
- TBX2 (T-box transcription factor 2): involved in, ISS

Genes annotated directly: involved in, IBA (5):
- GATA5 (GATA binding protein 5)
- MYL7 (myosin light chain 7)
- SGCD (sarcoglycan delta)
- SGCG (sarcoglycan gamma)
- SGCZ (sarcoglycan zeta)

Shown not to apply (1):
- BMPR2 (bone morphogenetic protein receptor type 2): involved in, ISS

Further genes annotated to more specific terms (133):
TNNC1 TGFBR3 NRG1 GATA6 FHOD3 HEY1 TGFB1 SMAD5 PROX1 HCN4 CARMN PDLIM5 ALPK2 WT1 TTN MEF2C MESP1 DSP DLL4 IRX3 S1PR1 ISL1 ASB2 NOG SIK1
GATA4 NEB TPM1 SORBS2 ZIC3 MYOCD ACTC1 FKBP1A RYR2 TCAP HEY2 NKX2-6 GJA1 CACYBP BMPR1A MYLK3 ALPK3 MYH6 MSX1 KRAS MIR24-1 NOTCH2 MYL2 SLC8A1 TBX20
SHOX2 MIR195 ID2 TGFBR1 OBSL1 ZFPM2 BMP10 TBX3 ADPRHL1 MIR23A ACVR1 PDGFRA SMAD7 FES PDGFRB ABL1 PKP2 ANKRD1 TNNI3 MYH11 MEIS1 SKI KDM6B POU4F1 FHL2
MIR19B1 MBD3 CACNA1G NRAP DIPK2A SMAD1 HOPX FOXH1 SCN5A GJB6 CXADR AKAP13 ZFPM1 DSG2 NEBL TGFB2 MSX2 TNNT2 CCNB1 NPPA PRICKLE1 MSC MAML1 GJA5 FGFR2
LRRC10 SMAD4 MYBPC3 MYL3 MIR199A1 TBX5 NKX2-5 GREM1 MYLK2 ACTN2 LRP2 ADAMTS9 VEGFA NDRG4 NPPB WNT3A PLEC HAND1 BMP4 ENG MBD2 NOTCH1 BMP2 CBY1 SIRT6
CALR CDK1 MBD1 RBPJ EDNRA MED1 MYH7 TBX18
